microphthalmia with limb anomalies
Homo sapiens, Rat Genome Database disease ontology annotations

A syndrome that is characterized by autosomal recessive inheritance of bilateral or unilateral clinical anophthalmia or microphthalmia and synostosis, syndactyly, oligodactyly and/or polydactyly that has material basis in homozygous mutation in the SMOC1 gene on chromosome 14q24.

Identifier: DOID:0060861
Synonyms: anophthalmia-syndactyly; anophthalmia-syndactyly syndrome; anophthalmia Waardenburg syndrome; Anophthalmos-syndactyly; anophthalmos with limb anomalies; MLA
Parent terms: is a autosomal recessive disease; is a Waardenburg syndrome
Evidence codes: EXP inferred from experiment; IAGP association of genotype and phenotype; ISS sequence or structural similarity

Genes annotated directly (1):
- SMOC1 (SPARC related modular calcium binding 1): EXP from CTD; IAGP from ClinVar; IAGP from OMIM; 8 more
